Disease: Joubert syndrome 15
Species: Homo sapiens
Database: Alliance of Genome Resources disease annotations
Description: A Joubert syndrome characterized by ataxia, hypotonia, delayed psychomotor development, and variable mental retardation that has material basis in homozygous mutation in the CEP41 gene on chromosome 7q32.
Identifier: DOID:0110984
Synonyms: JBTS15
Parent terms: is a Joubert syndrome; is a digenic disease; is a intellectual disability
Evidence codes: IAGP association of genotype and phenotype

Associated genes (1):
- CEP41 (centrosomal protein 41): implicated, IAGP
